GO term: adenylate cyclase-inhibiting opioid receptor signaling pathway
Species: Rattus norvegicus
Database: Gene Ontology annotations
Description: An adenylate cyclase-inhibiting G protein-coupled receptor signaling pathway initiated by an opioid binding to its receptor, and ending with the regulation of a downstream cellular process.
Identifier: GO:0031635
Synonyms: opioid receptor, adenylate cyclase inhibiting pathway
Parent terms: is a adenylate cyclase-inhibiting G protein-coupled receptor signaling pathway; is a G protein-coupled opioid receptor signaling pathway
Aspect: biological process
Evidence codes: IDA direct assay; IEA electronic annotation; ISO sequence orthology; ISS sequence or structural similarity

Genes annotated directly (2):
- Oprk1 (opioid receptor, kappa 1): involved in, ISS; IEA; ISO
- Oprm1 (opioid receptor, mu 1): involved in, IDA PMID:17157995
